S-shaped body morphogenesis
Xenopus laevis, Gene Ontology annotations

The process in which the S-shaped body is generated and organized. The S-shaped body is the successor of the comma-shaped body that contributes to the morphogenesis of the nephron.

Identifier: GO:0072050
Parent terms: is a anatomical structure morphogenesis; part of nephron morphogenesis
Aspect: biological process
Evidence codes: ISS sequence or structural similarity

Genes annotated directly (1):
- lhx1.L (LIM homeobox 1 L homeolog): acts upstream of or within, ISS
